NCI 460
Homo sapiens, Enrichr library NCI-60 Cancer Cell Lines

Set type: genes highly expressed in a cancer cell line relative to other lines
Resource: http://biogps.org/downloads/

Genes (187):
GSAP HSF4 EGF HTATIP2 OLFML2A CAVIN2 PPP1CB UCHL5 EFEMP1 LRP8 ADGRG2 COL4A6 CDH11 CD55 DPY19L1P1 RGS2 EXO1 DENND3 PBX1 GSR GLRX PSMD11 IARS2 CCPG1 RPL10
NR0B1 ANTXR1 TXN GTF3C3 DGKD GRAMD1B CPS1 OR10H3 RFK EFNA5 SCN3A ALDH3A1 CTNND2 PGD LGALS8 SLC16A4 FGF21 SEMA3A CDH19 KIAA0319 DEFB1 ARL4D PAK3 NQO2 SIGLEC8
CHMP1B GLP2R COQ9 EIF3A KIFC3 ABCG2 PROCR PLA2G7 CTSC P3H2 AGFG1 PCDHGC3 TENT5A GREM2 ZBED1 FAM20B CSNK1G1 CXCL5 AKR1B10 PLD1 FKTN DST TOR3A SP140L APOOL
NSUN3 PAPSS2 TXLNGY AKR1C3 FNDC8 TBXT ABCA8 CTIF LIN7A ACACA RUNX1T1 RNF5 HDLBP KCNE4 NOTCH3 SLC39A8 SRGN CREM CABYR SPX IL18R1 MBTPS2 ADAMTS6 VWA5A GNA14
SRC CREG1 RAB20 SMYD3 TTC31 SLITRK5 OAS1 HPGDS EPB41L3 GLCE CDC42BPA CASP8 TRMT2B GALC COL5A2 NDUFS1 TNFAIP3 LIMCH1 SLC11A2 TMEM144 KLHL11 PSME3IP1 KCNJ1 PGK2 SCCPDH
SLC6A6 SLC44A1 NHEJ1 EDEM3 PSD3 AGA GLA SERPINB2 CDH10 RTN1 CCDC68 CXCL1 PDE4D TMX4 DCTN2 CSGALNACT1 DYNC1H1 DPY19L1 GABBR2 FBN2 PTCD2 ACVR1B TNFAIP2 AKR1C2 PLCB1
HMGN5 MAP3K13 PDE7B DNAJC4 SPATA7 H4C4 BBIP1 GNB5 PART1 CASP7 AKR1C1 NAMPT PAPPA2 CTSL NBAS SPTSSA COL4A5 ZKSCAN3 ANK3 FGF13 GSTM1 HOPX PPP1R3C AMELY CSF2RA
ATF6 CHD1L MAPKAPK5-AS1 SERPINB9 SNCA PLAAT2 SLC47A1 PISD KLF15 PTPRD ASPH MFF
